Organism: Danio rerio
Source: Alliance of Genome Resources disease annotations
Evidence codes: IEA electronic annotation

Associated genes (2):
- il1rapl1b (interleukin 1 receptor accessory protein like 1b): implicated via orthology, IEA based on IL1RAPL1 (Hsa)
- il1rapl1a (interleukin 1 receptor accessory protein like 1a): implicated via orthology, IEA based on IL1RAPL1 (Hsa)

Disease: non-syndromic X-linked intellectual disability 21
A non-syndromic X-linked intellectual disability characterized by a spectrum of cognitive neurologic impairments ranging from moderate mental retardation to high-functioning autism that has material basis in hemizygous mutation in the IL1RAPL1 gene on chromosome Xp21.3-p21.2.
Identifier: DOID:0112022
Synonyms: INTELLECTUAL DISABILITY, X-LINKED 21; MRX21; MRX34; XLID21; X-linked intellectual developmental disorder 21; X-linked mental retardation 21
Parent terms: is a non-syndromic X-linked intellectual disability; is a X-linked recessive disease
